Organism: Rattus norvegicus
Source: Rat Genome Database disease ontology annotations
Evidence codes: ISO sequence orthology

Genes annotated directly (1):
- Cd1d1 (CD1d1 molecule): exacerbates, ISO PMID:30185591

Further genes annotated to more specific terms (26):
- Apoe (apolipoprotein E)
- Atm (ATM serine/threonine kinase)
- Ccl2 (C-C motif chemokine ligand 2)
- Ccl20 (C-C motif chemokine ligand 20)
- Ccr5 (C-C motif chemokine receptor 5)
- Ccr6 (C-C motif chemokine receptor 6)
- Cd274 (CD274 molecule)
- Cxcr3 (C-X-C motif chemokine receptor 3)
- Eif2ak2 (eukaryotic translation initiation factor 2-alpha kinase 2)
- Ifnb1 (interferon beta 1)
- Ifng (interferon gamma)
- Il10 (interleukin 10)
- Il1b (interleukin 1 beta)
- Il1rn (interleukin 1 receptor antagonist)
- Il21 (interleukin 21)
- Il23a (interleukin 23 subunit alpha)
- Kdr (kinase insert domain receptor)
- Ripk3 (receptor-interacting serine-threonine kinase 3)
- Rnasel (ribonuclease L)
- RT1-CE13 (RT1 class I, locus CE13)
- Stat4 (signal transducer and activator of transcription 4)
- Tlr2 (toll-like receptor 2)
- Tlr4 (toll-like receptor 4)
- Tlr9 (toll-like receptor 9)
- Tnf (tumor necrosis factor)
- Tnfrsf1a (TNF receptor superfamily member 1A)

Disease: Viral Eye Infections
Infections of the eye caused by minute intracellular agents. These infections may lead to severe inflammation in various parts of the eye - conjunctiva, iris, eyelids, etc. Several viruses have been identified as the causative agents. Among these are Herpesvirus, Adenovirus, Poxvirus, and Myxovirus.
Identifier: DOID:9005295
Synonyms: viral eye infection; Viral Ocular Infection; viral ocular infections
Parent terms: is a Eye Infections; is a viral infectious disease
Child terms with annotated genes: herpes simplex virus keratitis (23); cytomegalovirus retinitis (5)
